Gene list: CUL5 human tf ARCHS4 coexpression
Species: Homo sapiens
Database: Enrichr library ARCHS4 TFs Coexp
Set type: genes whose expression correlates most with the named gene across public RNA-seq samples
Resource: http://amp.pharm.mssm.edu/archs4

Genes (299):
PDE6C, LMOD2, FHL1, MYF6, CENPE, OCEL1, H1-1, RMI1, TRIM77, TNNI2, TMEM266, PPDPFL, SLMAP, RP11-241F15.10, CFL2, TUBB8P10, MIER3, HSF2BP, TMEM131L, TCL1A, PAIP1, TECTA, ESCO2, NRAP, USP2,
THAP8, MB, PRKAA2, ZNF134, ZNF280C, RO60, MYBPC1, KLHL31, CIBAR1, ACCSL, ACTL8, CCNB3, ATP2A1, MOS, RP11-1072C15.1, PLPP7, BRK1, PDLIM3, RP11-761B3.1, SIKE1, MIR1915HG, CINP, ZNF840P, DMRTB1, ZP3,
CCDC107, FBP2, CCDC15, FAM220A, PRKAR2A, UNC13C, ANKRD23, NAA30, PRELID2, CMYA5, DCAF6, ZNF280D, UBE3A, TUBB8P7, MYOM1, MTMR3, KLHL41, PRIM2, ADAM20, HPF1, DMAC2L, NT5C1A, TUBB7P, RP3-454G6.2, NEB,
NPAT, NDUFS3, MYH2, EZHIP, FANCB, KLHL12, ZP2, RNASEK-C17orf49, JPH1, DPM2, C10orf71, TENT4A, SAP18, SLC38A8, TNNC1, LRRC39, TUBB8P9, EVI5, REC114, AGL, LINC03124, DPPA5, BMP15, PCP4L1, PYGM,
SMPX, APOBEC2, RP11-325P15.1, SENP5, TRDN, ADAD1, ZAR1L, OOEP, RYR1, H1-8, OLA1, TAX1BP1, SLN, DTD1, ANO5, TCAP, BOD1L1, AC019070.1, DNMT1, MYBPC2, PTTG1, NCAPD2P1, TPRG1, LDB3, MTCL3,
ZP1, LRRN4, RPEL1, TTN, NLRP9, TRPV1, RP11-646I6.3, HSPD1P5, STX8P1, CFAP58, ZP4, AURKA, ACSS3, TMOD4, DLGAP5, LRRC30, DAB1, FBXW12, SKA2, TNNT3, EBLN1, BCL2L10, RPL30P2, WWOX, FBXO40,
ZNF90, WEE2, HSP90AB4P, RP1-253B10.1, FAM228A, AASDHPPT, SRL, SUPT20HL2, HNRNPA1P8, OOSP2, DCAF8L2, TRPC7, MKRN6P, FAM13C, POLR3H, NLGN4Y, NLRP5, PIWIL3, MYOZ1, DCDC2, DPPA3, RP11-259P15.4, LRRC2, KPNA7, BOD1,
CCDC138, MYOT, ATE1, MEIOB, NRIP1, NLRP4, TUBB8, GDF9, RP11-76E16.2, PTP4A2P1, USP13, CA3, KDM1B, RP5-1173I20.1, CCDC27, UGGT2, ARB2BP, UBE2Q2, CEP20, CEP57L1, GABRR3, PADI6, WRN, TXLNB, NLRP8,
RP1-303A1.1, TNNT1, PRDM5, YWHAZ, C11orf40, CASQ1, ZNF215, NUDT9, EGF, RP11-211A18.2, RPL3L, PGAM2, C5orf34, TAL2, PPP1R3C, PRELID3A, SVIL, COX7A2L, AC006042.8, GEMIN5, COX16, TUBBP5, RBM4B, PEBP4, IGDCC4,
DNAJC19P5, ST20, TPRXL, CEP83, TNNC2, AC006116.20, MLF1, VRK2, NAPEPLD, CWC25, CCDC148, DMD, LTN1, PABPN1L, LCOR, TUBB8P8, RRN3, PDE8B, SYNC, GTF2A1L, DNAJA2, OSTCP8, RP11-351O1.4, PPP1R3A, NOL8,
DUSP10, AMPD1, FAM13A, MIS18A, TRMT13, ZNF740, BTG4, RALGAPA1P1, RPSAP66, ASB11, OSTCP1, FDPS, MIGA1, EIF4E1B, TUBB8P6, RNF34, ZYG11B, MYLK2, OTX2, TOPBP1, WDR70, PIBF1, XIRP2, SPDYC, ZBED8L,
RIF1, OOSP1, IGF2BP2, NLRP13, CACNA1S, ENAH, RP11-766F14.2, NEDD1, MTCO1P18, PHTF2, FBXO33, SUZ12P1, TUBB8B, GYG1, PROSER1, SOHLH2, SLC4A7, OR8G5, ZAR1, MYPN, SMCO1, MSS51, AC013267.1, OLA1P1
